Organism: Homo sapiens
Source: ChEA3 tissue library, brain
Content: genes co-expressed with the factor in samples of this tissue

Co-expressed genes (300):
AC074141.1, RPL5P21, SIRPB3P, RP11-524L6.4, AC006160.8, OR52A1, CCDC70, VIRMA, BIRC8, BTNL3, OR4K5, RP11-172C16.4, GAPDHP33, SLC26A6, LCT, RP5-1092L12.2, RP11-798G7.4, SLC25A5P3, RP11-159F24.2, AL023806.1, RP11-995C19.2, AC008072.1, GADL1, TIGD1, VN1R108P,
ACSM2A, TPH2, PEX2, IGFL4, MTMR4, RP11-335E14.1, GUCA1A, NAV3, N4BP2L2, S100PBP, CTD-2525I3.8, PBOV1, AKR1B15, WDPCP, CLN5, DIP2C-AS1, IQCF3, TMEM212, KCTD9P6, OR4D6, FAM241A, ASTN2, FRK, KYNU, MRPS16P1,
TMEM182, RDH16, RPAP2, CUL1P1, CHD9, CYSLTR1, B4GALNT2, EPPIN, CCDC125, PSMA2, LDHAL6CP, KRT8P25, ANKRD36, ANKRD36BP2, RP1-72A23.3, BMS1P2, ZNF470, SLC14A2, ASB3, RP11-749H20.3, RP1-76C18.1, DDB1, FMO5, HNRNPCL1, ARCN1,
ALPK1, KLRD1, SULT1B1, TCP11L2, POTEC, ZSCAN30, EFCAB6, ANKRD20A19P, GSTT2, SHC4, RP11-342M3.2, RP11-153M7.3, AP000641.1, C4BPB, MAT1A, BLOC1S6, ABCC9, TRAV12-2, ARHGAP15, ACOT11, MYOM3, PARP15, DNAH7, HTN1, RPL21P10,
ATP5PBP6, ZC3H11D, C14orf180, FSIP2, CAPS2, ZNF528, KPNA5, MIPOL1, NEDD4, CFLAR, WHAMMP3, BMP3, BLZF1, ZNF638, ZNF670-ZNF695, MBL1P, FAM228B, XAF1, TMEM45A, KCNE4, REL, CFAP69, PHC3, ATP10B, ZNF471,
AC074141.3, SFT2D2, ATP9B, APOL4, SPATA6L, CYB5R4, VPS13B, NUP54, TOPORS, PCMTD1, FBXO15, TRAPPC3L, NLRP12, OLA1P3, MYLK3, MYORG, RPL7P25, MORC4, SLC2A5, RPL12P20, ABCA9, FCRL5, TCAF2, RGPD5, TBC1D8,
CTD-2554C21.2, CYP4F8, NBEAL1, ODF2L, ACSM2B, KMT2C, OR7D2, CAND1, PDZD9, ZNF134, KIR3DX1, RP11-632C17__A.1, SFTPB, CLEC17A, REXO1L1P, RP11-382B18.3, NXNL2, DST, RIMKLB, PCM1, BAZ2B, CPLANE1, TIA1, ADAM32, ZMYND10,
TBC1D8B, ERVW-1, GSTT2B, NCF1, CFAP54, HTN3, RP11-555K12.2, SHISA9, KANSL1, RGPD6, ANKLE1, MRPL42, ANKRD36C, DELEC1, CCDC88A, MDM4, RP11-484L7.2, FRYL, BMS1P1, FTO, TECRL, CCDC66, ASPA, COX5BP3, ZNF292,
THUMPD1, AP002962.1, RP11-5P22.1, BIRC6, ASCC1, NOPCHAP1, HSD17B2, INTU, EIF4E, BLTP1, TTN, CGB2, OPHN1, ZBTB37, NPAT, PHIP, TBCK, XRCC6P5, CSPG4P12, RPL7L1P10, ZSWIM2, TRIM33, GOLGB1, RASEF, HYDIN2,
SLC22A25, TGM5, C8orf34, RP11-10O17.1, TAMM41, RP11-1070B7.3, GALR1, PPP1R12A, CRACR2A, CCDC144A, ACTBP9, DNAJC10, TOGARAM2, LINC02898, ADAMTSL3, DMD, HACD4, AGO3, ANKRD10, DCUN1D1, FAM194C, KMT2E, RABGAP1L, SYCE2, SHPRH,
SLFN12L, FNIP1, ZNF562, RP11-536C10.3, OGA, SMG1P1, CD300LD, NBEA, SNX18P3, KIAA1328, STON2, RP11-455G16.1, EYS, SAR1B, WFDC11, IL1RAPL1, LDHB, ANKRD36B, MUC12, CTCFL, ORC4, HERC4, MX2, IKZF3, ATM,
MAB21L4, ZNF83, IL2RA, XRRA1, AASDH, MACF1, MBD5, FAM171B, PIK3C3, RP11-415K20.1, PUS7L, AC006960.5, ZNF37A, SLC30A2, SPATA46, RP11-124L9.2, KRR1, CYP3A5, ZNF519, ZNF91, RP11-307A17.2, USP33, RGPD8, ADGRB3, SZT2

Transcription factor: ZNF577 (zinc finger protein 577)
